Cell division cycle protein 20 homolog (CDC20)
Therapeutic Target Database, preclinical target

Gene: CDC20
Synonyms: p55CDC
Function: Required for full ubiquitin ligase activity of the anaphase promoting complex/cyclosome (APC/C) and may confer substrate specificity upon the complex. Is regulated by MAD2L1: in metaphase the MAD2L1-CDC20-APC/C ternary complex is inactive and in anaphase the CDC20-APC/C binary complex is active in degrading substrates. The CDC20-APC/C complex positively regulates the formation of synaptic vesicle clustering at active zone to the presynaptic membrane in postmitotic neurons. CDC20-APC/C-induced degradation of NEUROD2 induces presynaptic differentiation.

Drugs by highest clinical status
Preclinical: Tosyl-l-arginine methyl ester
